# purine-containing compound biosynthetic process

Organism: Dictyostelium discoideum
Source: Gene Ontology annotations
Aspect: biological process
Evidence codes: IEA electronic annotation

The chemical reactions and pathways resulting in the formation of a purine-containing compound, i.e. any compound that contains purine or a formal derivative thereof.

Genes annotated directly (1):
- purD (phosphoribosylamine-glycine ligase): involved in, IEA

Further genes annotated to more specific terms (68):
acaA accA acly acrA acsA ada adk adkA amdA aprt aslA-1 atp1 atp5b atp5C1 atp5D atp5e atp5O atp6 atp9 dak DDB_G0268360 DDB_G0272224 DDB_G0275179 DDB_G0282611 DDB_G0283015
DDB_G0285525 DDB_G0287985 DDB_G0288465 DDB_G0288757 DDB_G0289551 DDB_G0290089 DDB_G0290401 DDB_G0292442 dgk gcA gcdh gmkA guaA guaB haao hprT kmo kynu nadsyn1 naprt ndkC-1 ndkC-2 ndkM pdhA pdhB
pdhC pdhX pgmB ppcdc prsA prsB prsC purA purB purC/E purF purH purL purN qprt sgcA snfA thfA

Identifier: GO:0072522
Synonyms: purine and derivative biosynthetic process; purine-containing compound anabolism; purine-containing compound biosynthesis; purine-containing compound formation; purine-containing compound synthesis
Parent terms: is a biosynthetic process; is a purine-containing compound metabolic process
Child terms with annotated genes: purine nucleotide biosynthetic process (48); purine nucleobase biosynthetic process (7); coenzyme A biosynthetic process (6); purine nucleoside biosynthetic process (8); purine-containing compound salvage (11); acyl-CoA biosynthetic process (10)
